Disease: spermatogenic failure 55
Species: Danio rerio
Database: Alliance of Genome Resources disease annotations
Description: A spermatogenic failure characterized by male infertility due to asthenozoospermia, with severely reduced sperm motility that has material basis in homozygous or compound heterozygous mutation in the SPAG17 gene on chromosome 1p12.
Identifier: DOID:0112337
Synonyms: SPAG17-RELATED CONDITION; SPGF55
Parent terms: is a autosomal recessive disease; is a spermatogenic failure
Evidence codes: IEA electronic annotation

Associated genes (1):
- spag17 (sperm associated antigen 17): implicated via orthology, IEA based on SPAG17 (Hsa)
